alpha-1,6-mannosyltransferase activity
Bos taurus, Gene Ontology annotations

Catalysis of the transfer of a mannose residue to an oligosaccharide, forming an alpha-(1->6) linkage.

Identifier: GO:0000009
Synonyms: 1,6-alpha-mannosyltransferase activity
Parent terms: is a mannosyltransferase activity
Child terms with annotated genes: dol-P-Man:Man(7)GlcNAc(2)-PP-Dol alpha-1,6-mannosyltransferase activity (1); GDP-Man:Man(2)GlcNAc(2)-PP-Dol alpha-1,6-mannosyltransferase activity (1); dol-P-Man:Man(1)GlcN-acyl-PI alpha-1,6-mannosyltransferase activity (1)
Aspect: molecular function
Evidence codes: IEA electronic annotation

Genes annotated directly (1):
- PIGV (phosphatidylinositol glycan anchor biosynthesis class V): enables, IEA

Further genes annotated to more specific terms (2):
- ALG12 (ALG12 alpha-1,6-mannosyltransferase)
- ALG2 (ALG2 alpha-1,3/1,6-mannosyltransferase)
